Organism: Mus musculus
Source: MSigDB 2026.2.Mm, BioCarta pathways

Members (10):
- Akap8 (A kinase anchor protein 8)
- Ccnb1 (cyclin B1)
- Cdk1 (cyclin dependent kinase 1)
- Ddx5 (DEAD box helicase 5)
- Ncapd2 (non-SMC condensin I complex, subunit D2)
- Ppp2ca (protein phosphatase 2 (formerly 2A), catalytic subunit, alpha isoform)
- Prkacb (protein kinase, cAMP dependent, catalytic, beta)
- Prkag1 (protein kinase, AMP-activated, gamma 1 non-catalytic subunit)
- Prkar2a (protein kinase, cAMP dependent regulatory, type II alpha)
- Prkar2b (protein kinase, cAMP dependent regulatory, type II beta)

Gene list: BIOCARTA_AKAP95_PATHWAY
AKAP95 role in mitosis and chromosome dynamics. The chromatin packaging of the genome is dynamic, changing with the cell cycle and with transcriptional regulation. During mitosis, chromatin is condensed for segregation of chromosomes, while for transcription chromatin is more open. The nuclear matrix, or scaffold, is a protein network in the nucleus providing structure and regulating chromatin condensation. Regulated interactions of matrix proteins with each other, DNA and other factors in different phases of the cell cycle alter the structure and function of chromatin. AKAP95 (A-kinase anchoring protein) is a nuclear matrix associated protein that also binds DNA and different proteins during different phases of the cell cycle. The interaction of AKAP95 with DNA and proteins alters the condensation and transcription of chromatin. A specific domain of AKAP95 regulates its interaction with the nuclear matrix and another regulates its association with DNA. One key protein that AKAP95 interacts with is the cAMP-dependent protein kinase, PKA. AKAP95 binds to PKA through a PKA RII regulatory subunit, an interaction that requires PKA phosphorylation by Cdk1. PKA activity and cAMP are reduced during entry into mitosis, but PKA recruited by AKAP95 to condensed chromosomes is essential to maintain the condensed state. Another protein recruited by AKAP95 is Eg7, a 150 kD protein recruited during mitotic chromatin condensation. Eg7 is a part of a multiprotein condensin complex, recruiting another key component of mitotic chromatin condensation. Modification of the core histones through phosphorylation regulates chromatin condensation. Histone H3 interacts with the condensin complex, and is phosphorylated during mitosis. Histone H3 phosphorylation by Aurora-2 induces chromatin condensation, and dephosphorylation by PP1 promotes chromatin decondensation for reentry into interphase. AKAP95 may play a role during the regulation of chromatin structure for transcription during interphase as well. The interaction of AKAP95 with the p68 RNA helicase recruits this enzyme to the nuclear matrix during interphase. Other nuclear RNA helicases interact with transcription factors and cofactors, suggesting that the p68 RNA helicase also may regulate interactions of transcription complexes.
